pons mantle layer (part 1 of 2)
Mus musculus, Alliance of Genome Resources curated wild-type expression

Identifier: EMAPA:17564
Parent terms: part of pons
Aspect: anatomical structure

Genes expressed here (714):
- 2310065F04Rik: (TS23, RNA in situ) PMID:21267068
- 4732419C18Rik: (TS23, RNA in situ) PMID:21267068
- 4930544M13Rik: (TS23, RNA in situ) PMID:21267068
- 9530091C08Rik: (TS23, RNA in situ) PMID:21267068
- 9630028B13Rik: (TS23, RNA in situ) PMID:21267068
- 9630041I06Rik: (TS23, RNA in situ) PMID:21267068
- A930018M24Rik: (TS23, RNA in situ) PMID:21267068
- Aadacl4fm1: (TS23, RNA in situ) PMID:21267068
- Aatf: (TS23, RNA in situ) PMID:21267068
- Abat: (TS23, RNA in situ) PMID:21267068
- Abtb1: (TS23, RNA in situ) PMID:21267068
- Abtb2: (TS23, RNA in situ) PMID:21267068
- Abtb3: (TS23, RNA in situ) PMID:21267068
- Ache: (TS23, RNA in situ) PMID:21267068
- Acot7 (acyl-CoA thioesterase 7): (TS23, RNA in situ) PMID:21267068
- Acsl4: (TS23, RNA in situ) PMID:21267068
- Acsl5: (TS23, RNA in situ) PMID:21267068
- Adam23: (TS23, RNA in situ) PMID:21267068
- Adap1: (TS23, RNA in situ) PMID:21267068
- Adarb2: (TS23, RNA in situ) PMID:21267068
- Adcyap1: (TS23, RNA in situ) PMID:21267068
- Add3: (TS23, RNA in situ) PMID:21267068
- Adra2a: (TS23, RNA in situ) PMID:21267068
- Agtpbp1: (TS23, RNA in situ) PMID:21267068
- Ahcyl2: (TS23, RNA in situ) PMID:21267068
- AI593442: (TS23, RNA in situ) PMID:21267068
- Ajap1: (TS23, RNA in situ) PMID:21267068
- Akap6: (TS23, RNA in situ) PMID:21267068
- Alcam: (TS23, RNA in situ) PMID:21267068
- Aldh1l1: (TS23, RNA in situ) PMID:21267068
- Alx3: (TS23, RNA in situ) PMID:21267068
- Amy: (TS23, RNA in situ) PMID:21267068
- Ankrd46: (TS23, RNA in situ) PMID:21267068
- Ankrd6: (TS23, RNA in situ) PMID:21267068
- Anks1: (TS23, RNA in situ) PMID:21267068
- Ap3s2: (TS23, RNA in situ) PMID:21267068
- Apba1: (TS23, RNA in situ) PMID:21267068
- Arhgap21: (TS23, RNA in situ) PMID:21267068
- Arhgap36: (TS23, RNA in situ) PMID:21267068
- Arhgdig: (TS23, RNA in situ) PMID:21267068
- Armcx3: (TS23, RNA in situ) PMID:21267068
- Arpp21: (TS23, RNA in situ) PMID:21267068
- Arrb1: (TS23, RNA in situ) PMID:21267068
- Arxes1: (TS23, RNA in situ) PMID:21267068
- Asb4: (TS23, RNA in situ) PMID:21267068
- Asic2: (TS23, RNA in situ) PMID:21267068
- Asns: (TS23, RNA in situ) PMID:21267068
- Aspa: (TS23, RNA in situ) PMID:21267068
- Astn2: (TS23, RNA in situ) PMID:21267068
- Atf6b: (TS23, RNA in situ) PMID:21267068
- Atp1b1: (TS23, RNA in situ) PMID:21267068
- Atp5mf: (TS23, RNA in situ) PMID:21267068
- Atp6v1f: (TS23, RNA in situ) PMID:21267068
- Atp8b2: (TS23, RNA in situ) PMID:21267068
- Atxn7: (TS23, RNA in situ) PMID:21267068
- Avil: (TS23, RNA in situ) PMID:21267068
- B230354K17Rik: (TS23, RNA in situ) PMID:21267068
- B3galt2: (TS23, RNA in situ) PMID:21267068
- B3gat1: (TS23, RNA in situ) PMID:21267068
- B4galt5 (UDP-Gal:betaGlcNAc beta 1,4-galactosyltransferase, polypeptide 5): (TS23, RNA in situ) PMID:21267068
- B4gat1: (TS23, RNA in situ) PMID:21267068
- Bbln: (TS23, RNA in situ) PMID:21267068
- Bcan (brevican): (TS23, RNA in situ) PMID:21267068
- Begain: (TS23, RNA in situ) PMID:21267068
- Bicd1: (TS23, RNA in situ) PMID:21267068
- Bmerb1: (TS23, RNA in situ) PMID:21267068
- Boc (BOC cell adhesion associated, oncogene regulated): (TS23, RNA in situ) PMID:21267068
- Brinp1 (bone morphogenic protein/retinoic acid inducible neural specific 1): (TS23, RNA in situ) PMID:21267068
- Brinp3: (TS23, RNA in situ) PMID:21267068
- Brs3: (TS23, RNA in situ) PMID:21267068
- Btbd3: (TS23, RNA in situ) PMID:21267068
- C130021I20Rik: (TS23, RNA in situ) PMID:21267068
- C1ql3: (TS23, RNA in situ) PMID:21267068
- C1ql4: (TS23, RNA in situ) PMID:21267068
- C230086J09Rik: (TS23, RNA in situ) PMID:21267068
- Cacna1e: (TS23, RNA in situ) PMID:21267068
- Cacna1i: (TS23, RNA in situ) PMID:21267068
- Cacna2d1: (TS23, RNA in situ) PMID:21267068
- Cacna2d2: (TS23, RNA in situ) PMID:21267068
- Cacna2d3: (TS23, RNA in situ) PMID:21267068
- Cacng5: (TS23, RNA in situ) PMID:21267068
- Cadm2 (cell adhesion molecule 2): (TS23, RNA in situ) PMID:21267068
- Calb1: (TS23, RNA in situ) PMID:21267068
- Camk2d: (TS23, RNA in situ) PMID:21267068
- Capn2 (calpain 2): (TS23, RNA in situ) PMID:21267068
- Capns1: (TS23, RNA in situ) PMID:21267068
- Carmil3: (TS23, RNA in situ) PMID:21267068
- Carns1: (TS23, RNA in situ) PMID:21267068
- Cartpt: (TS23, RNA in situ) PMID:21267068
- Casp6: (TS23, RNA in situ) PMID:21267068
- Cbln1os: (TS23, RNA in situ) PMID:21267068
- Cbln2: (TS23, RNA in situ) PMID:21267068
- Ccdc148: (TS23, RNA in situ) PMID:21267068
- Ccdc60: (TS23, RNA in situ) PMID:21267068
- Ccdc85a: (TS23, RNA in situ) PMID:21267068
- Ccdc88c: (TS23, RNA in situ) PMID:21267068
- Ccdc92: (TS23, RNA in situ) PMID:21267068
- Ccser1: (TS23, RNA in situ) PMID:21267068
- Cd1d2: (TS23, RNA in situ) PMID:21267068
- Cd81: (TS23, RNA in situ) PMID:21267068
- Cd99l2 (CD99 antigen-like 2): (TS23, RNA in situ) PMID:21267068
- Cdh13: (TS23, RNA in situ) PMID:21267068
- Cdh7: (TS23, RNA in situ) PMID:21267068
- Cdh8: (TS23, RNA in situ) PMID:21267068
- Cdhr1: (TS23, RNA in situ) PMID:21267068
- Cdk14: (TS23, RNA in situ) PMID:21267068
- Cdk16: (TS23, RNA in situ) PMID:21267068
- Cdkn2d: (TS23, RNA in situ) PMID:21267068
- Cdr2: (TS23, RNA in situ) PMID:21267068
- Cend1: (TS23, RNA in situ) PMID:21267068
- Cfh: (TS23, RNA in situ) PMID:21267068
- Cflar: (TS23, RNA in situ) PMID:21267068
- Cgref1: (TS23, RNA in situ) PMID:21267068
- Chd5: (TS23, RNA in situ) PMID:21267068
- Chdh (choline dehydrogenase): (TS23, RNA in situ) PMID:21267068
- Chml: (TS23, RNA in situ) PMID:21267068
- Chmp2b: (TS23, RNA in situ) PMID:21267068
- Chrm2: (TS23, RNA in situ) PMID:21267068
- Chrna3: (TS23, RNA in situ) PMID:21267068
- Chrna5: (TS23, RNA in situ) PMID:21267068
- Chrna7: (TS23, RNA in situ) PMID:21267068
- Chst15: (TS23, RNA in situ) PMID:21267068
- Chst2: (TS23, RNA in situ) PMID:21267068
- Cib2: (TS23, RNA in situ) PMID:21267068
- Cited1: (TS23, RNA in situ) PMID:21267068
- Ckb: (TS23, RNA in situ) PMID:21267068
- Clca3a2: (TS23, RNA in situ) PMID:21267068
- Clcn1 (chloride channel, voltage-sensitive 1): (TS23, RNA in situ) PMID:21267068
- Clcn2: (TS23, RNA in situ) PMID:21267068
- Clcn6 (chloride channel, voltage-sensitive 6): (TS23, RNA in situ) PMID:21267068
- Clip2 (CAP-GLY domain containing linker protein 2): (TS23, RNA in situ) PMID:21267068
- Cltb: (TS23, RNA in situ) PMID:21267068
- Cntn1: (TS23, RNA in situ) PMID:21267068
- Cntn2: (TS23, RNA in situ) PMID:21267068
- Cntn6: (TS23, RNA in situ) PMID:21267068
- Cobl (cordon-bleu WH2 repeat): (TS23, RNA in situ) PMID:21267068
- Coch: (TS23, RNA in situ) PMID:21267068
- Col8a1: (TS23, RNA in situ) PMID:21267068
- Comt: (TS23, RNA in situ) PMID:21267068
- Cplx1: (TS23, RNA in situ) PMID:21267068
- Cpne7 (copine VII): (TS23, RNA in situ) PMID:21267068
- Cpt1a: (TS23, RNA in situ) PMID:21267068
- Crabp2: (TS23, RNA in situ) PMID:21267068
- Crim1: (TS23, RNA in situ) PMID:21267068
- Crtac1: (TS23, RNA in situ) PMID:21267068
- Cryba2: (TS23, RNA in situ) PMID:21267068
- Crym: (TS23, RNA in situ) PMID:21267068
- Csmd3: (TS23, RNA in situ) PMID:21267068
- Csrnp3: (TS23, RNA in situ) PMID:21267068
- Cst3: (TS23, RNA in situ) PMID:21267068
- Ctcfl: (TS23, RNA in situ) PMID:21267068
- Ctxn1: (TS23, RNA in situ) PMID:21267068
- Cxadr: (TS23, RNA in situ) PMID:21267068
- Cyb561: (TS23, RNA in situ) PMID:21267068
- Cyp3a11: (TS23, RNA in situ) PMID:21267068
- D030044L04Rik: (TS23, RNA in situ) PMID:21267068
- D930028M14Rik: (TS23, RNA in situ) PMID:21267068
- Dab1: (TS23, RNA in situ) PMID:21267068
- Dach1 (dachshund family transcription factor 1): (TS23, RNA in situ) PMID:21267068
- Dach2: (TS23, RNA in situ) PMID:21267068
- Dact1: (TS23, RNA in situ) PMID:21267068
- Dcc: (TS23, RNA in situ) PMID:21267068
- Dclk1: (TS23, RNA in situ) PMID:21267068
- Ddah1: (TS23, RNA in situ) PMID:21267068
- Ddx17: (TS23, RNA in situ) PMID:21267068
- Dgkb: (TS23, RNA in situ) PMID:21267068
- Dgkk: (TS23, RNA in situ) PMID:21267068
- Dgkz: (TS23, RNA in situ) PMID:21267068
- Dhcr24: (TS23, RNA in situ) PMID:21267068
- Dlc1: (TS23, RNA in situ) PMID:21267068
- Dlg2: (TS23, RNA in situ) PMID:21267068
- Dlgap2: (TS23, RNA in situ) PMID:21267068
- Dlgap4: (TS23, RNA in situ) PMID:21267068
- Dmd: (TS23, RNA in situ) PMID:21267068
- Dnajc12: (TS23, RNA in situ) PMID:21267068
- Dnajc6: (TS23, RNA in situ) PMID:21267068
- Dner (delta/notch-like EGF repeat containing): (TS23, RNA in situ) PMID:21267068
- Dpp6: (TS23, RNA in situ) PMID:21267068
- Draxin: (TS23, RNA in situ) PMID:21267068
- Dubr: (TS23, RNA in situ) PMID:21267068
- Dusp14: (TS23, RNA in situ) PMID:21267068
- Dvl3: (TS23, RNA in situ) PMID:21267068
- Dync1i1: (TS23, RNA in situ) PMID:21267068
- Dynlt3: (TS23, RNA in situ) PMID:21267068
- E130008D07Rik: (TS23, RNA in situ) PMID:21267068
- Ebf3: (TS23, RNA in situ) PMID:21267068
- Edn1: (TS23, RNA in situ) PMID:21267068
- Ednrb: (TS23, RNA in situ) PMID:21267068
- Egfr: (TS23, RNA in situ) PMID:21267068
- Eif2b1: (TS23, RNA in situ) PMID:21267068
- Elmo1: (TS23, RNA in situ) PMID:21267068
- Elmod1: (TS23, RNA in situ) PMID:21267068
- En1: (TS23, RNA in situ) PMID:21267068
- Eno2: (TS23, RNA in situ) PMID:21267068
- Entrep2: (TS23, RNA in situ) PMID:21267068
- Eogt (EGF domain specific O-linked N-acetylglucosamine transferase): (TS23, RNA in situ) PMID:21267068
- Epb41l1: (TS23, RNA in situ) PMID:21267068
- Epb41l4a: (TS23, RNA in situ) PMID:21267068
- Epha5: (TS23, RNA in situ) PMID:21267068
- Epha7: (TS23, RNA in situ) PMID:21267068
- Epha8: (TS23, RNA in situ) PMID:21267068
- Ephb1: (TS23, RNA in situ) PMID:21267068
- Erbb4 (erb-b2 receptor tyrosine kinase 4): (TS23, RNA in situ) PMID:21267068
- Erfl: (TS23, RNA in situ) PMID:21267068
- Ess2: (TS23, RNA in situ) PMID:21267068
- Esx1: (TS23, RNA in situ) PMID:21267068
- Esyt1: (TS23, RNA in situ) PMID:21267068
- Evx1: (TS23, RNA in situ) PMID:21267068
- Evx2 (even-skipped homeobox 2): (TS23, RNA in situ) PMID:21267068
- Exo1 (exonuclease 1): (TS23, RNA in situ) PMID:21267068
- Fabp7: (TS23, RNA in situ) PMID:21267068
- Fads3: (TS23, RNA in situ) PMID:21267068
- Fam171b: (TS23, RNA in situ) PMID:21267068
- Fam184b: (TS23, RNA in situ) PMID:21267068
- Fam81a: (TS23, RNA in situ) PMID:21267068
- Fat3: (TS23, RNA in situ) PMID:21267068
- Fgf1: (TS23, RNA in situ) PMID:21267068
- Fgfrl1: (TS23, RNA in situ) PMID:21267068
- Fhod3: (TS23, RNA in situ) PMID:21267068
- Fibcd1: (TS23, RNA in situ) PMID:21267068
- Fign: (TS23, RNA in situ) PMID:21267068
- Flot1: (TS23, RNA in situ) PMID:21267068
- Flrt3: (TS23, RNA in situ) PMID:21267068
- Foxb1: (TS23, RNA in situ) PMID:21267068
- Foxd3 (forkhead box D3): (TS23, RNA in situ) PMID:21267068
- Foxd4: (TS23, RNA in situ) PMID:21267068
- Foxp2: (TS23, RNA in situ) PMID:21267068
- Frem2: (TS23, RNA in situ) PMID:21267068
- Fry: (TS23, RNA in situ) PMID:21267068
- Fst: (TS23, RNA in situ) PMID:21267068
- Fstl4: (TS23, RNA in situ) PMID:21267068
- Ftsj3: (TS23, RNA in situ) PMID:21267068
- Galnt16: (TS23, RNA in situ) PMID:21267068
- Galntl6: (TS23, RNA in situ) PMID:21267068
- Garnl3: (TS23, RNA in situ) PMID:21267068
- Gata3: (TS23, RNA in situ) PMID:21267068
- Gba2: (TS23, RNA in situ) PMID:21267068
- Gcsh: (TS23, RNA in situ) PMID:21267068
- Gfra1: (TS23, RNA in situ) PMID:21267068
- Gfy (golgi-associated olfactory signaling regulator): (TS23, RNA in situ) PMID:21267068
- Ghitm: (TS23, RNA in situ) PMID:21267068
- Gjc1: (TS23, RNA in situ) PMID:21267068
- Gjd2: (TS23, RNA in situ) PMID:21267068
- Gm2824: (TS23, RNA in situ) PMID:21267068
- Gm4425: (TS23, RNA in situ) PMID:21267068
- Gnb4: (TS23, RNA in situ) PMID:21267068
- Gpc1: (TS23, RNA in situ) PMID:21267068
- Gpc5: (TS23, RNA in situ) PMID:21267068
- Gpd1: (TS23, RNA in situ) PMID:21267068
- Gpd1l: (TS23, RNA in situ) PMID:21267068
- Gpr165 (G protein-coupled receptor 165): (TS23, RNA in situ) PMID:21267068
- Gpr50: (TS23, RNA in situ) PMID:21267068
- Gprasp2: (TS23, RNA in situ) PMID:21267068
- Greb1l: (TS23, RNA in situ) PMID:21267068
- Gria1: (TS23, RNA in situ) PMID:21267068
- Grid1: (TS23, RNA in situ) PMID:21267068
- Grin1: (TS23, RNA in situ) PMID:21267068
- Grin2a: (TS23, RNA in situ) PMID:21267068
- Grin3a: (TS23, RNA in situ) PMID:21267068
- Grm5: (TS23, RNA in situ) PMID:21267068
- Gstm5 (glutathione S-transferase, mu 5): (TS23, RNA in situ) PMID:21267068
- Gucy1b1: (TS23, RNA in situ) PMID:21267068
- Gzmn: (TS23, RNA in situ) PMID:21267068
- H2-Oa: (TS23, RNA in situ) PMID:21267068
- Has3: (TS23, RNA in situ) PMID:21267068
- Hip1r: (TS23, RNA in situ) PMID:21267068
- Hmbox1: (TS23, RNA in situ) PMID:21267068
- Hmgcs2: (TS23, RNA in situ) PMID:21267068
- Hopx: (TS23, RNA in situ) PMID:21267068
- Hoxaas2: (TS23, RNA in situ) PMID:21267068
- Hras: (TS23, RNA in situ) PMID:21267068
- Hs3st1: (TS23, RNA in situ) PMID:21267068
- Hs3st2: (TS23, RNA in situ) PMID:21267068
- Hs3st4: (TS23, RNA in situ) PMID:21267068
- Hs6st2: (TS23, RNA in situ) PMID:21267068
- Hsp90aa1: (TS23, RNA in situ) PMID:21267068
- Hspa12b: (TS23, RNA in situ) PMID:21267068
- Ica1: (TS23, RNA in situ) PMID:21267068
- Ifngr2: (TS23, RNA in situ) PMID:21267068
- Igdcc4: (TS23, RNA in situ) PMID:21267068
- Igsf21: (TS23, RNA in situ) PMID:21267068
- Ikzf1: (TS23, RNA in situ) PMID:21267068
- Il1rapl1: (TS23, RNA in situ) PMID:21267068
- Ina: (TS23, RNA in situ) PMID:21267068
- Inka2: (TS23, RNA in situ) PMID:21267068
- Inpp4b: (TS23, RNA in situ) PMID:21267068
- Ints10: (TS23, RNA in situ) PMID:21267068
- Irx1 (Iroquois homeobox 1): (TS23, RNA in situ) PMID:21267068
- Irx2: (TS23, RNA in situ) PMID:21267068
- Irx3: (TS23, RNA in situ) PMID:21267068
- Irx3os: (TS23, RNA in situ) PMID:21267068
- Irx4: (TS23, RNA in situ) PMID:21267068
- Itch: (TS23, RNA in situ) PMID:21267068
- Itga3: (TS23, RNA in situ) PMID:21267068
- Itga4: (TS23, RNA in situ) PMID:21267068
- Itga9: (TS23, RNA in situ) PMID:21267068
- Jazf1: (TS23, RNA in situ) PMID:21267068
- Jdp2: (TS23, RNA in situ) PMID:21267068
- Kcna5: (TS23, RNA in situ) PMID:21267068
- Kcna6: (TS23, RNA in situ) PMID:21267068
- Kcnc4: (TS23, RNA in situ) PMID:21267068
- Kcnd2: (TS23, RNA in situ) PMID:21267068
- Kcnip1: (TS23, RNA in situ) PMID:21267068
- Kcnj12: (TS23, RNA in situ) PMID:21267068
- Kcnk1: (TS23, RNA in situ) PMID:21267068
- Kcnt1: (TS23, RNA in situ) PMID:21267068
- Kctd16: (TS23, RNA in situ) PMID:21267068
- Kctd8: (TS23, RNA in situ) PMID:21267068
- Kif21a: (TS23, RNA in situ) PMID:21267068
- Kifc3: (TS23, RNA in situ) PMID:21267068
- Kirrel1: (TS23, RNA in situ) PMID:21267068
- Kitl (kit ligand): (TS23, RNA in situ) PMID:21267068
- Klhdc8a: (TS23, RNA in situ) PMID:21267068
- Klhl1: (TS23, RNA in situ) PMID:21267068
- Klhl13: (TS23, RNA in situ) PMID:21267068
- Klhl14: (TS23, RNA in situ) PMID:21267068
- Klhl20: (TS23, RNA in situ) PMID:21267068
- Klhl29: (TS23, RNA in situ) PMID:21267068
- Klhl9: (TS23, RNA in situ) PMID:21267068
- Kndc1: (TS23, RNA in situ) PMID:21267068
- Krt27: (TS23, RNA in situ) PMID:21267068
- L3mbtl1: (TS23, RNA in situ) PMID:21267068
- Lamp5 (lysosomal-associated membrane protein family, member 5): (TS23, RNA in situ) PMID:21267068
- Lgi2 (leucine-rich repeat LGI family, member 2): (TS23, RNA in situ) PMID:21267068
- Lgi3: (TS23, RNA in situ) PMID:21267068
- Lhx4: (TS23, RNA in situ) PMID:21267068
- Lifr: (TS23, RNA in situ) PMID:21267068
- Lin7a: (TS23, RNA in situ) PMID:21267068
- Lmo3: (TS23, RNA in situ) PMID:21267068
- Lrp11: (TS23, RNA in situ) PMID:21267068
- Lrrn3: (TS23, RNA in situ) PMID:21267068
- Lrrtm1: (TS23, RNA in situ) PMID:21267068
- Lrrtm3: (TS23, RNA in situ) PMID:21267068
- Lrrtm4: (TS23, RNA in situ) PMID:21267068
- Lrsam1: (TS23, RNA in situ) PMID:21267068
- Ly6h: (TS23, RNA in situ) PMID:21267068
- Lynx1: (TS23, RNA in situ) PMID:21267068
- Lypd1: (TS23, RNA in situ) PMID:21267068
- Maf: (TS23, RNA in situ) PMID:21267068
- Man1a: (TS23, RNA in situ) PMID:21267068
- Map2k4: (TS23, RNA in situ) PMID:21267068
- Map7d2: (TS23, RNA in situ) PMID:21267068
- Mast4: (TS23, RNA in situ) PMID:21267068
- Mcc: (TS23, RNA in situ) PMID:21267068
- Mdga1: (TS23, RNA in situ) PMID:21267068
- Meis1: (TS23, RNA in situ) PMID:21267068
- Melk: (TS23, RNA in situ) PMID:21267068
- Mfap3l: (TS23, RNA in situ) PMID:21267068
- Mien1 (migration and invasion enhancer 1): (TS23, RNA in situ) PMID:21267068
- Mir145a: (TS23, RNA in situ) PMID:21267068
- Mir207: (TS23, RNA in situ) PMID:21267068
- Mir210 (microRNA 210): (TS23, RNA in situ) PMID:21267068
- Mir218-1: (TS23, RNA in situ) PMID:21267068
- Mir218-2: (TS23, RNA in situ) PMID:21267068
- Mir296: (TS23, RNA in situ) PMID:21267068
- Mir297-1: (TS23, RNA in situ) PMID:21267068
- Mir297a-2: (TS23, RNA in situ) PMID:21267068
- Mir297a-3: (TS23, RNA in situ) PMID:21267068
- Mir297a-4: (TS23, RNA in situ) PMID:21267068
- Mir409: (TS23, RNA in situ) PMID:21267068
- Mir450-1: (TS23, RNA in situ) PMID:21267068
- Mir450-2: (TS23, RNA in situ) PMID:21267068
- Mir466 (microRNA 466): (TS23, RNA in situ) PMID:21267068
